ATG13 (Homo sapiens): relations recorded in curated interaction databases

ATG13 interacts with AIMP1 (BioGRID) [PMID 35271311]; ALYREF (BioGRID) [PMID 35271311]; AMBRA1 (IntAct/DIP/BioGRID) [PMID 23524951]; APP (BioGRID) [PMID 21832049]; ATG101 (IntAct/DIP/BioGRID) [PMID 19597335, 20562859, 23392225, 24100292, 24290141, 25686248 and 7 more]; ATG12 (BioGRID) [PMID 23392225]; ATG14 (BioGRID) [PMID 27046250]; ATG16L1 (IntAct/BioGRID) [PMID 23262492, 23392225, 29634390, 37689310]; ATG5 (IntAct/BioGRID) [PMID 23392225]; ATG9A (BioGRID) [PMID 34369648]; BECN1 (BioGRID) [PMID 27046250, 29313410]; BICD2 (BioGRID) [PMID 28718761]; BRK1 (BioGRID) [PMID 33961781]; C1QBP (BioGRID) [PMID 25909887]; C9orf72 (IntAct/BioGRID) [PMID 27334615, 27617292, 29950492, 30669939]; CALCOCO2 (BioGRID) [PMID 30853402, 32556086]; CAPRIN1 (BioGRID) [PMID 35271311]; CBX5 (IntAct) [PMID 32814053]; CCDC124 (BioGRID) [PMID 35271311]; DDX17 (BioGRID) [PMID 35271311]; DDX39B (BioGRID) [PMID 35271311]; DDX5 (BioGRID) [PMID 35271311]; DDX6 (BioGRID) [PMID 35271311]; DENR (IntAct/BioGRID) [PMID 28514442, 33961781]; DHX9 (BioGRID) [PMID 35271311].
ATG13 interacts with EIF3A (BioGRID) [PMID 35271311]; EIF3B (BioGRID) [PMID 35271311]; EIF3C (BioGRID) [PMID 35271311]; EIF3CL (BioGRID) [PMID 35271311]; EIF3D (BioGRID) [PMID 35271311]; EIF3G (BioGRID) [PMID 35271311]; EIF3H (BioGRID) [PMID 35271311]; EIF3I (BioGRID) [PMID 35271311]; EIF3K (BioGRID) [PMID 35271311]; EIF3L (BioGRID) [PMID 35271311]; EIF4E (BioGRID) [PMID 35271311]; EIF4G1 (BioGRID) [PMID 35271311]; EMC8 (BioGRID) [PMID 35271311]; ENAH (BioGRID) [PMID 35271311]; EPRS1 (BioGRID) [PMID 35271311]; FAM221B (IntAct/BioGRID) [PMID 28514442, 33961781]; FAS (BioGRID) [PMID 34917906]; FGFR3 (IntAct) [PMID 34591642]; GABARAP (IntAct/DIP/BioGRID) [PMID 20562859, 23043107, 24100292, 24290141, 28253953]; GABARAPL1 (IntAct/BioGRID) [PMID 20562859, 23043107, 28253953]; GABARAPL2 (IntAct/BioGRID) [PMID 20562859, 21900206, 23043107, 28253953]; GLRX3 (BioGRID) [PMID 35271311]; GLUD1 (BioGRID) [PMID 35271311]; GNL3 (BioGRID) [PMID 35271311]; H2AC18 (BioGRID) [PMID 35271311].
ATG13 interacts with H2AC19 (BioGRID) [PMID 35271311]; HCFC1 (BioGRID) [PMID 35271311]; HDLBP (BioGRID) [PMID 35271311]; HMGN5 (BioGRID) [PMID 35271311]; HNRNPA0 (BioGRID) [PMID 35271311]; HNRNPA2B1 (BioGRID) [PMID 35271311]; HNRNPA3 (BioGRID) [PMID 35271311]; HNRNPC (BioGRID) [PMID 35271311]; HNRNPK (BioGRID) [PMID 35271311]; HNRNPL (BioGRID) [PMID 28611215, 35271311]; HNRNPM (BioGRID) [PMID 35271311]; HP1BP3 (BioGRID) [PMID 35271311]; HUS1 (BioGRID) [PMID 35271311]; ILF2 (BioGRID) [PMID 35271311]; ILF3 (BioGRID) [PMID 35271311]; KARS1 (BioGRID) [PMID 35271311]; KTN1 (BioGRID) [PMID 35271311]; LARS1 (BioGRID) [PMID 35271311]; MAP1LC3A (IntAct/DIP/BioGRID) [PMID 23043107, 24100292, 24290141, 28253953, 30404831]; MAP1LC3B (IntAct/DIP/BioGRID) [PMID 20562859, 23043107, 24290141, 28253953]; MAP1LC3C (IntAct/DIP/BioGRID) [PMID 20562859, 23043107, 24290141, 28253953]; MAPK14 (BioGRID) [PMID 29196462]; MARS1 (BioGRID) [PMID 35271311]; MATR3 (BioGRID) [PMID 35271311]; MTA2 (BioGRID) [PMID 35271311].
ATG13 interacts with MTOR (DIP) [PMID 23524951]; MUL1 (BioGRID) [PMID 26018823]; NACA (BioGRID) [PMID 35271311]; NCOA5 (BioGRID) [PMID 35271311]; NDN (IntAct/BioGRID) [PMID 32529326]; NIPSNAP2 (BioGRID) [PMID 35545034]; NPM1 (BioGRID) [PMID 35271311]; NUFIP2 (BioGRID) [PMID 35271311]; NUMA1 (BioGRID) [PMID 35271311]; OFD1 (IntAct) [PMID 33368531]; OTULIN (BioGRID) [PMID 32543267]; PABPC1 (BioGRID) [PMID 35271311]; PABPC4 (BioGRID) [PMID 35271311]; PABPN1 (BioGRID) [PMID 35271311]; PCGF1 (BioGRID) [PMID 26687479]; PHB2 (BioGRID) [PMID 35545034]; PIK3C3 (BioGRID) [PMID 27046250]; PRMT1 (BioGRID) [PMID 35271311]; PRPS1L1 (BioGRID) [PMID 35271311]; PRRC2C (BioGRID) [PMID 35271311]; PSMD3 (BioGRID) [PMID 35271311]; PTCH1 (BioGRID) [PMID 29453315]; RACK1 (BioGRID) [PMID 35271311]; RANGAP1 (BioGRID) [PMID 35271311]; RARA (BioGRID) [PMID 35271311].
ATG13 interacts with RARS1 (BioGRID) [PMID 35271311]; RB1CC1 (IntAct/DIP/BioGRID) [PMID 19597335, 20562859, 23262492, 23392225, 23524951, 24290141 and 8 more]; RBM8A (BioGRID) [PMID 35271311]; RBMX (BioGRID) [PMID 35271311]; RNF31 (BioGRID) [PMID 32543267]; RPL10 (BioGRID) [PMID 35271311]; RPL10A (BioGRID) [PMID 35271311]; RPL11 (BioGRID) [PMID 35271311]; RPL12 (BioGRID) [PMID 35271311]; RPL13 (BioGRID) [PMID 35271311]; RPL13A (BioGRID) [PMID 35271311]; RPL14 (BioGRID) [PMID 35271311]; RPL15 (BioGRID) [PMID 35271311]; RPL17 (BioGRID) [PMID 35271311]; RPL18 (BioGRID) [PMID 35271311]; RPL18A (BioGRID) [PMID 35271311]; RPL19 (BioGRID) [PMID 35271311]; RPL21 (BioGRID) [PMID 35271311]; RPL22 (BioGRID) [PMID 35271311]; RPL23 (BioGRID) [PMID 35271311]; RPL23A (BioGRID) [PMID 35271311]; RPL24 (BioGRID) [PMID 35271311]; RPL27 (BioGRID) [PMID 35271311]; RPL27A (BioGRID) [PMID 35271311]; RPL28 (BioGRID) [PMID 35271311].
ATG13 interacts with RPL29 (BioGRID) [PMID 35271311]; RPL3 (BioGRID) [PMID 35271311]; RPL30 (BioGRID) [PMID 35271311]; RPL31 (BioGRID) [PMID 35271311]; RPL32 (BioGRID) [PMID 35271311]; RPL34 (BioGRID) [PMID 35271311]; RPL35 (BioGRID) [PMID 35271311]; RPL35A (BioGRID) [PMID 35271311]; RPL36 (BioGRID) [PMID 35271311]; RPL37A (BioGRID) [PMID 35271311]; RPL38 (BioGRID) [PMID 35271311]; RPL39 (BioGRID) [PMID 35271311]; RPL4 (BioGRID) [PMID 35271311]; RPL5 (BioGRID) [PMID 35271311]; RPL6 (BioGRID) [PMID 35271311]; RPL7 (BioGRID) [PMID 35271311]; RPL7A (BioGRID) [PMID 35271311]; RPL8 (BioGRID) [PMID 35271311]; RPL9 (BioGRID) [PMID 35271311]; RPL9P7 (BioGRID) [PMID 35271311]; RPL9P8 (BioGRID) [PMID 35271311]; RPLP0 (BioGRID) [PMID 35271311]; RPLP1 (BioGRID) [PMID 35271311]; RPLP2 (BioGRID) [PMID 35271311]; RPS12 (BioGRID) [PMID 35271311].
ATG13 interacts with RPS13 (BioGRID) [PMID 35271311]; RPS14 (BioGRID) [PMID 35271311]; RPS15 (BioGRID) [PMID 35271311]; RPS15A (BioGRID) [PMID 35271311]; RPS16 (BioGRID) [PMID 35271311]; RPS18 (BioGRID) [PMID 35271311]; RPS19 (BioGRID) [PMID 35271311]; RPS2 (BioGRID) [PMID 35271311]; RPS20 (BioGRID) [PMID 35271311]; RPS21 (BioGRID) [PMID 35271311]; RPS23 (BioGRID) [PMID 35271311]; RPS24 (BioGRID) [PMID 35271311]; RPS25 (BioGRID) [PMID 35271311]; RPS26 (BioGRID) [PMID 35271311]; RPS27 (BioGRID) [PMID 35271311]; RPS28 (BioGRID) [PMID 35271311]; RPS3 (BioGRID) [PMID 35271311]; RPS3A (BioGRID) [PMID 35271311]; RPS4X (BioGRID) [PMID 35271311]; RPS5 (BioGRID) [PMID 35271311]; RPS6 (BioGRID) [PMID 35271311]; RPS7 (BioGRID) [PMID 35271311]; RPS8 (BioGRID) [PMID 35271311]; RPS9 (BioGRID) [PMID 35271311]; RPSA (BioGRID) [PMID 35271311].
ATG13 interacts with RPTOR (BioGRID) [PMID 21795849, 28059666]; SAFB (BioGRID) [PMID 35271311]; SAFB2 (BioGRID) [PMID 35271311]; SERBP1 (BioGRID) [PMID 35271311]; SESN2 (IntAct/BioGRID) [PMID 25040165]; SFN (IntAct/BioGRID) [PMID 36931259]; SMCR8 (BioGRID) [PMID 30669939]; SMNDC1 (BioGRID) [PMID 35271311]; SNRNP40 (BioGRID) [PMID 35271311]; SNRPE (BioGRID) [PMID 35271311]; ST13 (BioGRID) [PMID 35271311]; STAM (BioGRID) [PMID 35271311]; STAMBP (BioGRID) [PMID 32453962]; STAU1 (BioGRID) [PMID 35271311]; STMN1 (BioGRID) [PMID 35271311]; TAB2 (BioGRID) [PMID 21976705]; TAB3 (BioGRID) [PMID 21976705]; TBC1D14 (IntAct) [PMID 22613832]; TBC1D5 (IntAct) [PMID 24603492]; TCERG1 (BioGRID) [PMID 35271311]; TGFBR2 (IntAct) [PMID 32814053]; TMPO (BioGRID) [PMID 35271311]; TNIP1 (BioGRID) [PMID 36898370]; TOP2A (BioGRID) [PMID 35271311]; TRIM27 (BioGRID) [PMID 35670107].
ATG13 interacts with TRIM5 (BioGRID) [PMID 35545034]; UBC (BioGRID) [PMID 16196087]; ULK1 (IntAct/DIP/BioGRID) [PMID 18936157, 19597335, 20562859, 21460630, 21460634, 23392225 and 19 more]; ULK2 (IntAct/BioGRID) [PMID 18936157, 20562859]; WASHC3 (IntAct/BioGRID) [PMID 28514442, 33961781]; XRCC5 (BioGRID) [PMID 35271311]; XRCC6 (BioGRID) [PMID 35271311]; YTHDF2 (BioGRID) [PMID 35271311]; YWHAB (BioGRID) [PMID 35271311]; YWHAG (BioGRID) [PMID 35271311]; YWHAH (BioGRID) [PMID 35271311]; YWHAZ (BioGRID) [PMID 36931259]; ZNF638 (BioGRID) [PMID 35271311].
ATG13 is in a complex with ATG101 (IntAct/CORUM) [PMID 14681455, 19211835, 19597335, 20056399, 21258367, 21795849 and 2 more]; ATG14 (CORUM) [PMID 27046250]; C9orf72 (CORUM) [PMID 27193190]; PIK3C3 (CORUM) [PMID 27046250]; RB1CC1 (IntAct/CORUM) [PMID 14681455, 19211835, 19597335, 20056399, 21258367, 21795849 and 3 more]; SMCR8 (CORUM) [PMID 27193190]; ULK1 (IntAct/CORUM) [PMID 14681455, 19211835, 19597335, 20056399, 21258367, 21795849 and 4 more]; ULK2 (CORUM) [PMID 26921696]; WDR41 (CORUM) [PMID 27193190].